Organism: Homo sapiens
Source: Orphanet rare diseases and associated genes

Associated genes (1):
- MBTPS2 (membrane bound transcription factor peptidase, site 2): disease-causing germline mutation(s), PMID:22105905

Disease: BRESEK syndrome
A rare genetic, multiple congenital malformation syndrome characterized by brain anomalies (thinning of the corpus callosum with dilatation of ventricles), intellectual disability, ectodermal dysplasia, skeletal deformities (vertebral anomalies, scoliosis, polydactyly), ear/eye anomalies (maldevelopment, small optic nerves, low set and large ears with hearing loss) and kidney dysplasia/hypoplasia. In the case that clinical manifestation is also associated to Hirschsprung disease and cleft palate or cryptorchidism, it is named as BRESHECK syndrome.
Identifier: ORPHA:85284
Parent terms: is a Multiple congenital anomalies/dysmorphic syndrome-intellectual disability; is a Genetic multiple congenital anomalies/dysmorphic syndrome-intellectual disability
